# GO0006511 ubiquitin dependent protein catabolic process

Organism: Homo sapiens
Source: miEAA, miRWalk GO mature

microRNAs (137):
- hsa-let-7a-5p
- hsa-let-7b-5p
- hsa-let-7d-5p
- hsa-let-7e-5p
- hsa-let-7f-5p
- hsa-miR-1-3p
- hsa-miR-100-5p
- hsa-miR-101-3p
- hsa-miR-103a-3p
- hsa-miR-106a-5p
- hsa-miR-106b-3p
- hsa-miR-106b-5p
- hsa-miR-107
- hsa-miR-10a-5p
- hsa-miR-10b-5p
- hsa-miR-1180-3p
- hsa-miR-122-5p
- hsa-miR-1226-3p
- hsa-miR-1227-3p
- hsa-miR-1229-3p
- hsa-miR-1236-3p
- hsa-miR-124-3p
- hsa-miR-125a-5p
- hsa-miR-125b-2-3p
- hsa-miR-125b-5p
- hsa-miR-1260b
- hsa-miR-128-3p
- hsa-miR-1296-5p
- hsa-miR-1301-3p
- hsa-miR-1303
- hsa-miR-130b-3p
- hsa-miR-130b-5p
- hsa-miR-140-3p
- hsa-miR-141-3p
- hsa-miR-145-5p
- hsa-miR-148a-3p
- hsa-miR-148b-3p
- hsa-miR-149-5p
- hsa-miR-151a-3p
- hsa-miR-155-5p
- hsa-miR-15a-5p
- hsa-miR-15b-5p
- hsa-miR-16-5p
- hsa-miR-17-5p
- hsa-miR-181a-5p
- hsa-miR-181b-5p
- hsa-miR-182-5p
- hsa-miR-183-5p
- hsa-miR-185-3p
- hsa-miR-186-5p
- hsa-miR-188-5p
- hsa-miR-18a-3p
- hsa-miR-18a-5p
- hsa-miR-1915-5p
- hsa-miR-192-5p
- hsa-miR-193b-3p
- hsa-miR-196a-5p
- hsa-miR-197-3p
- hsa-miR-19a-3p
- hsa-miR-19b-3p
- hsa-miR-200a-3p
- hsa-miR-200b-3p
- hsa-miR-200c-3p
- hsa-miR-204-5p
- hsa-miR-20a-5p
- hsa-miR-21-5p
- hsa-miR-215-5p
- hsa-miR-221-3p
- hsa-miR-222-3p
- hsa-miR-23a-3p
- hsa-miR-23b-3p
- hsa-miR-24-3p
- hsa-miR-25-3p
- hsa-miR-26a-5p
- hsa-miR-26b-3p
- hsa-miR-26b-5p
- hsa-miR-27a-3p
- hsa-miR-27b-3p
- hsa-miR-296-3p
- hsa-miR-29a-3p
- hsa-miR-29c-3p
- hsa-miR-29c-5p
- hsa-miR-30a-5p
- hsa-miR-30b-5p
- hsa-miR-30c-5p
- hsa-miR-30e-5p
- hsa-miR-31-5p
- hsa-miR-32-5p
- hsa-miR-320a-3p
- hsa-miR-320b
- hsa-miR-324-3p
- hsa-miR-324-5p
- hsa-miR-330-3p
- hsa-miR-331-3p
- hsa-miR-335-5p
- hsa-miR-339-5p
- hsa-miR-340-5p
- hsa-miR-342-5p
- hsa-miR-346
- hsa-miR-34a-5p
- hsa-miR-361-5p
- hsa-miR-365a-3p
- hsa-miR-373-3p
- hsa-miR-374a-5p
- hsa-miR-375-3p
- hsa-miR-378a-5p
- hsa-miR-421
- hsa-miR-423-5p
- hsa-miR-424-5p
- hsa-miR-425-5p
- hsa-miR-429
- hsa-miR-4326
- hsa-miR-451a
- hsa-miR-454-5p
- hsa-miR-455-3p
- hsa-miR-484
- hsa-miR-501-3p
- hsa-miR-503-5p
- hsa-miR-574-3p
- hsa-miR-615-3p
- hsa-miR-652-3p
- hsa-miR-671-5p
- hsa-miR-7-5p
- hsa-miR-744-5p
- hsa-miR-760
- hsa-miR-769-5p
- hsa-miR-877-3p
- hsa-miR-877-5p
- hsa-miR-92a-3p
- hsa-miR-92b-3p
- hsa-miR-93-3p
- hsa-miR-93-5p
- hsa-miR-935
- hsa-miR-940
- hsa-miR-96-5p
- hsa-miR-98-5p
- hsa-miR-99a-5p
